Organism: Macaca mulatta
Source: Gene Ontology annotations
Aspect: molecular function
Evidence codes: IBA biological aspect of ancestor; IEA electronic annotation

Genes annotated directly (3):
- GRM1 (glutamate metabotropic receptor 1): enables, IBA; IEA
- GRID1 (glutamate ionotropic receptor delta type subunit 1): enables, IEA
- GRM5 (glutamate metabotropic receptor 5): enables, IBA

GO term: G protein-coupled receptor activity involved in regulation of postsynaptic membrane potential
A G protein-coupled receptor activity occurring in the postsynaptic membrane that is part of a GPCR signaling pathway that positively regulates ion channel activity in the postsynaptic membrane.
Identifier: GO:0099530
Synonyms: G-protein coupled receptor activity involved in regulation of postsynaptic membrane potential
Parent terms: is a G protein-coupled receptor activity
